Spermophilus fulvus: curated Gene Ontology annotations
Source: UniProt-GOA
Evidence codes: ISS sequence or structural similarity

mitochondrial inner membrane (cellular component, GO:0005743)
- MT-CYB (Cytochrome b): located in, ISS
